Organism: Bos taurus
Source: Gene Ontology annotations
Aspect: biological process
Evidence codes: IEA electronic annotation; ISS sequence or structural similarity

Genes annotated directly (6):
- AUNIP (aurora kinase A and ninein interacting protein): involved in, ISS
- CYREN (cell cycle regulator of NHEJ): involved in, IEA
- ERCC6 (ERCC excision repair 6, chromatin remodeling factor): involved in, IEA
- HMGA2 (high mobility group AT-hook 2): involved in, ISS
- HSF1 (heat shock transcription factor 1): involved in, ISS
- NUDT16L1 (nudix hydrolase 16 like 1): involved in, IEA

GO term: negative regulation of double-strand break repair via nonhomologous end joining
Any process that stops, prevents or reduces the frequency, rate or extent of double-strand break repair via nonhomologous end joining.
Identifier: GO:2001033
Synonyms: negative regulation of NHEJ
Parent terms: is a negative regulation of double-strand break repair; is a regulation of double-strand break repair via nonhomologous end joining
Regulates: negatively regulates double-strand break repair via nonhomologous end joining
